# hereditary spastic paraplegia 12

Organism: Homo sapiens
Source: Alliance of Genome Resources disease annotations
Evidence codes: IAGP association of genotype and phenotype; IEA electronic annotation

A hereditary spastic paraplegia that has material basis in mutation in the RTN2 gene on chromosome 19q13.

Associated genes (4):
- RTN1 (reticulon 1): implicated via orthology, IEA based on Rtnl1 (Dme)
- RTN2 (reticulon 2): implicated, IAGP | implicated via orthology, IEA based on Rtnl1 (Dme)
- RTN3 (reticulon 3): implicated via orthology, IEA based on Rtnl1 (Dme)
- RTN4 (reticulon 4): implicated via orthology, IEA based on Rtnl1 (Dme)

Identifier: DOID:0110765
Synonyms: autosomal dominant spastic paraplegia 12; autosomal dominant spastic paraplegia type 12; RTN2-RELATED CONDITION; SPG12
Parent terms: is a autosomal dominant disease; is a hereditary spastic paraplegia
